Organism: Homo sapiens
Source: Enrichr library DepMap WG CRISPR Screens Broad CellLines 2019
Set type: genes whose CRISPR knockout reduces the fitness of a cancer cell line
Resource: https://depmap.org/

Genes (304):
AAAS, ABCB10, ABHD17A, ACACA, ACOT12, ACTG1, ACTR3, ADAR, ADCY3, ADNP, ANKRD11, ANKS6, AP3B1, ARF1, ARHGEF5, ARHGEF7, ARID3A, ARPC2, ASF1B, ATP5F1A, ATP5PB, ATP5PO, ATP6V0D1, BAK1, BET1,
BICDL2, BORCS5, BRD8, BRMS1, BTF3, C16orf86, C17orf58, C19orf25, C1orf74, C8orf33, CAB39, CAMLG, CBLN1, CCDC144A, CCDC144NL, CCDC78, CCNC, CD46, CDC25B, CDH1, CDK12, CDK4, CEACAM6, CEP68, CERS2,
CHD1, CHLSN, CIAO2A, CIT, CLK2, COA5, COIL, COX19, CPQ, CR1L, CRAMP1, CS, CSDE1, CSH2, CTAGE9, CTC1, CTDSP2, CYB5R4, CYFIP1, CYP4F11, DDX19B, DERL2, DIDO1, DISP2, DLG5,
DNAJB6, DTX2, EAPP, ECT2L, EFR3A, EIF4E2, EIPR1, ENSA, EPC2, ESPN, ESRRA, EXOC2, FAM120A2P, FDX1, FERMT1, FETUB, FNDC10, FOSL1, FRG1, FSAF1, GAB2, GEMIN2, GFPT1, GOLGA6L10, GOLGA6L6,
GOLGA8N, GOLGA8R, H2AC14, H2AC18, H2BC10, H2BC15, H2BC21, H3-3B, H3C1, HEXIM1, HSD11B1L, HSPA13, HTT, IDH3A, IGSF3, ILK, INS, IRF2BP2, ITGAV, ITGB1, ITGB5, JUNB, JUP, KHSRP, KIF20A,
KLF7, KLHDC8A, KMT5A, KRAS, KRT17, KRT18, KRT6A, KRTAP21-1, KRTAP5-9, LCE1E, LCN10, LCN6, LIMS1, LIN37, LIN52, LIN54, LINC02875, LSM14A, LTB4R2, LYRM2, LYZL4, MAEA, MAPRE1, MED24, MED25,
MED31, MEN1, METTL15, MGAT1, MIMS1, MINDY2, MSL1, MT2A, MTRNR2L6, MUC20, MZF1, NAGLU, NCOA5, NDUFA10, NDUFAF1, NDUFB3, NDUFB7, NDUFB9, NDUFC2, NDUFS1, NDUFS7, NDUFS8, NDUFV2, NEK2, NKX2-5,
NPIPA5, NPIPB6, NPM3, OR1E2, OR2A1, OR4N2, OR4N4, OR6C6, OR8A1, OST4, OTX1, PAK2, PALM, PARD3, PARD6B, PCDHA4, PCMTD2, PCNX3, PDCD6IP, PDS5A, PEX1, PFDN4, PGBD2, PGPEP1, PIGH,
PLAGL2, PLGLB2, PNISR, POLQ, POTEI, PPIAL4D, PRAMEF17, PRODH, PRP4K, PSG8, PSMD9, PTMA, PTP4A2, PTPN1, PXN, RAB10, RAB4A, RARRES2, RBX1, RDH10, RFC1, RFFL, RFWD3, RHEB, RHOA,
RHPN1, RND1, RPL26L1, RSAD1, SCAND1, SCRN2, SCRT1, SDF2L1, SEC23B, SET, SGPP1, SH3RF2, SHOC2, SKAP1, SLBP, SLC16A5, SLC35G6, SLC39A10, SLC3A2, SMARCA5, SMCR8, SMR3B, SMUG1, SNRPB2, SOS1,
SPDYE1, SPRING1, SPRR2G, SPTSSA, SREBF1, STN1, STT3B, TADA1, TADA2B, TBL1XR1, TBP, TCF7L2, TEAD1, TEPSIN, TFAP4, TIPARP, TIPRL, TLCD1, TM2D1, TMEM127, TMEM64, TMEM97, TMT1A, TREML2, TRIM49C,
TRIM54, TRIP13, TRIP6, TRNP1, TTC7A, TUBA3D, UBIAD1, UNC119, UPF3A, USH1G, VCPIP1, VPS4A, VPS4B, VPS54, VTA1, WBP1L, WDR83OS, WDR86, YAP1, YPEL1, ZBTB7A, ZC3H11A, ZC3HC1, ZFP36L1, ZNF133,
ZNF506, ZNF629, ZNF714, ZNF85

Set: NCI-H747
